# GOBP_PYRIDINE_NUCLEOTIDE_SALVAGE

Organism: Homo sapiens
Source: MSigDB 2026.2.Hs, GO biological process

pyridine nucleotide salvage

Members (9):
NAMPT, NMNAT3, NADSYN1, NMNAT2, PNP, NMNAT1, SLC22A13, NMRK2, NAPRT

Exact source: GO:0019365
